# severe congenital neutropenia 13

Organism: Homo sapiens
Source: Rat Genome Database disease ontology annotations
Evidence codes: IAGP association of genotype and phenotype

A severe congenital neutropenia that is characterized by early-childhood onset of recurrent oral, skin, and respiratory infections associated with peripheral neutropenia that has material basis in homozygous or compound heterozygous mutation in the CXCR2 gene on chromosome 2q35.

Genes annotated directly (1):
- CXCR2 (C-X-C motif chemokine receptor 2): IAGP from ClinVar; IAGP from OMIM; IAGP from ClinVar PMID:24777453; 1 more

Identifier: DOID:0060973
Synonyms: CXCR2-RELATED CONDITION; SCN13; warts, hypogammaglobulinemia, infections, and myelokathexis syndrome 2; WHIMS2; WHIM syndrome 2
Parent terms: is a severe congenital neutropenia; is a autosomal recessive disease
